Swr1 complex (GO:0000812)
Homo sapiens, miEAA, GO Annotations indirect mature

microRNAs (265):
hsa-miR-1301-3p, hsa-miR-4429, hsa-miR-6758-5p, hsa-miR-128-3p, hsa-miR-320c, hsa-miR-362-3p, hsa-miR-129-5p, hsa-miR-5690, hsa-miR-484, hsa-miR-548at-3p, hsa-miR-8485, hsa-miR-4649-3p, hsa-miR-497-3p, hsa-miR-331-3p, hsa-miR-512-3p, hsa-miR-367-3p, hsa-miR-371b-5p, hsa-miR-6715a-3p, hsa-miR-520b-3p, hsa-miR-320e, hsa-miR-148b-5p, hsa-miR-16-1-3p, hsa-let-7b-5p, hsa-miR-6893-5p, hsa-miR-3714,
hsa-miR-106a-5p, hsa-miR-6515-5p, hsa-miR-24-3p, hsa-miR-5699-3p, hsa-miR-20b-5p, hsa-miR-6776-3p, hsa-miR-6752-3p, hsa-miR-4662b, hsa-miR-4644, hsa-miR-6778-3p, hsa-miR-7160-5p, hsa-miR-6821-3p, hsa-miR-765, hsa-miR-181b-5p, hsa-miR-548l, hsa-miR-27a-3p, hsa-miR-122-5p, hsa-miR-623, hsa-miR-6879-5p, hsa-miR-3616-3p, hsa-miR-25-3p, hsa-miR-195-3p, hsa-miR-877-3p, hsa-miR-6825-5p, hsa-miR-6513-3p,
hsa-miR-7843-5p, hsa-miR-9-3p, hsa-miR-8079, hsa-miR-5047, hsa-miR-371a-5p, hsa-miR-339-5p, hsa-miR-320b, hsa-miR-568, hsa-miR-6874-3p, hsa-miR-6895-3p, hsa-miR-27b-3p, hsa-miR-4797-5p, hsa-miR-4635, hsa-miR-185-5p, hsa-miR-7856-5p, hsa-miR-548at-5p, hsa-miR-5692a, hsa-miR-3672, hsa-miR-4722-5p, hsa-let-7a-3p, hsa-miR-6818-3p, hsa-miR-26b-5p, hsa-miR-4433a-5p, hsa-miR-1185-1-3p, hsa-miR-363-3p,
hsa-miR-4436b-3p, hsa-miR-335-5p, hsa-miR-6790-3p, hsa-miR-26a-5p, hsa-miR-760, hsa-miR-548n, hsa-miR-519d-3p, hsa-miR-744-5p, hsa-miR-206, hsa-miR-30b-5p, hsa-miR-526b-3p, hsa-miR-93-3p, hsa-miR-6735-5p, hsa-miR-4259, hsa-miR-30c-5p, hsa-miR-2114-5p, hsa-miR-5684, hsa-miR-324-3p, hsa-miR-194-5p, hsa-miR-940, hsa-miR-3161, hsa-miR-520a-3p, hsa-miR-197-3p, hsa-miR-302b-3p, hsa-miR-5007-5p,
hsa-miR-106b-5p, hsa-miR-8054, hsa-miR-5002-5p, hsa-miR-924, hsa-miR-548av-5p, hsa-miR-2467-3p, hsa-miR-16-2-3p, hsa-miR-4768-3p, hsa-let-7a-5p, hsa-miR-548aa, hsa-miR-520d-3p, hsa-miR-98-3p, hsa-miR-16-5p, hsa-miR-372-5p, hsa-miR-23a-3p, hsa-miR-17-5p, hsa-miR-6746-5p, hsa-miR-6834-3p, hsa-miR-302d-3p, hsa-miR-296-3p, hsa-miR-4755-5p, hsa-miR-3175, hsa-miR-4478, hsa-miR-204-5p, hsa-miR-30d-5p,
hsa-miR-329-3p, hsa-miR-320a-3p, hsa-miR-7106-5p, hsa-miR-10a-5p, hsa-miR-211-5p, hsa-miR-3941, hsa-miR-3910, hsa-miR-6832-3p, hsa-miR-302c-3p, hsa-miR-6763-5p, hsa-miR-1245a, hsa-miR-193b-3p, hsa-miR-4797-3p, hsa-miR-6810-5p, hsa-miR-520e-3p, hsa-miR-561-3p, hsa-miR-7977, hsa-miR-5584-3p, hsa-miR-665, hsa-miR-4668-5p, hsa-miR-31-5p, hsa-miR-599, hsa-miR-520g-3p, hsa-miR-3620-3p, hsa-miR-130b-5p,
hsa-miR-18a-3p, hsa-miR-4784, hsa-miR-30a-5p, hsa-miR-2116-5p, hsa-miR-4775, hsa-miR-6732-3p, hsa-miR-3150b-3p, hsa-miR-4684-5p, hsa-miR-1249-5p, hsa-miR-6771-5p, hsa-miR-548ap-3p, hsa-miR-1277-5p, hsa-miR-6864-3p, hsa-miR-186-3p, hsa-miR-512-5p, hsa-miR-1251-3p, hsa-miR-6856-5p, hsa-miR-6819-3p, hsa-miR-6808-5p, hsa-miR-373-3p, hsa-miR-3150a-3p, hsa-miR-4660, hsa-miR-4446-5p, hsa-miR-615-3p, hsa-miR-5011-5p,
hsa-miR-216b-5p, hsa-miR-6893-3p, hsa-miR-6797-5p, hsa-miR-513a-5p, hsa-miR-1343-5p, hsa-miR-485-3p, hsa-let-7c-5p, hsa-miR-372-3p, hsa-miR-6884-5p, hsa-miR-548t-3p, hsa-miR-17-3p, hsa-miR-5006-3p, hsa-miR-4477b, hsa-miR-3140-3p, hsa-miR-1827, hsa-miR-539-3p, hsa-miR-1913, hsa-miR-124-3p, hsa-miR-4645-3p, hsa-miR-1229-3p, hsa-miR-4632-5p, hsa-miR-510-5p, hsa-miR-320d, hsa-miR-3973, hsa-miR-6877-3p,
hsa-miR-1-3p, hsa-miR-3188, hsa-miR-3671, hsa-miR-506-3p, hsa-miR-450a-2-3p, hsa-miR-32-5p, hsa-miR-520h, hsa-miR-4421, hsa-miR-370-3p, hsa-miR-590-3p, hsa-miR-593-3p, hsa-miR-3944-5p, hsa-let-7f-2-3p, hsa-miR-1224-3p, hsa-miR-616-5p, hsa-miR-3658, hsa-let-7e-5p, hsa-miR-3135b, hsa-miR-4426, hsa-miR-340-3p, hsa-miR-520c-3p, hsa-let-7f-1-3p, hsa-miR-613, hsa-miR-603, hsa-miR-548as-3p,
hsa-miR-485-5p, hsa-miR-4647, hsa-miR-4306, hsa-miR-302e, hsa-miR-2110, hsa-let-7i-5p, hsa-miR-378a-5p, hsa-miR-6507-5p, hsa-miR-302a-3p, hsa-miR-548k, hsa-miR-20a-5p, hsa-miR-6849-3p, hsa-miR-10b-5p, hsa-miR-939-5p, hsa-miR-92a-3p, hsa-miR-766-3p, hsa-miR-2113, hsa-miR-4433b-5p, hsa-miR-4311, hsa-miR-93-5p, hsa-let-7b-3p, hsa-miR-548ay-3p, hsa-miR-3929, hsa-miR-30e-5p, hsa-miR-1234-3p,
hsa-miR-6857-5p, hsa-miR-431-5p, hsa-miR-1185-2-3p, hsa-miR-9-5p, hsa-miR-373-5p, hsa-miR-92b-3p, hsa-miR-3168, hsa-miR-4735-5p, hsa-miR-4524a-3p, hsa-miR-7107-5p, hsa-miR-4789-5p, hsa-miR-330-3p, hsa-miR-8055, hsa-miR-6505-5p, hsa-miR-150-5p
